# HNRNPA1 HepG2

Organism: Homo sapiens
Source: ENCODE eCLIP, as collected in the RBP Gene Set Collection v1.0
Content: genes whose RNA carries reproducible eCLIP peaks of the protein in the named cell line

Bound RNAs (44):
A2M, AHSG, APOB, BCL2L1, BCL2L2-PABPN1, EIF4B, EML4, ETV4, FGL1, FMNL2, FNDC3B, FOXN3, GPC3, GREB1, HLF, HNRNPA2B1, HNRNPC, HNRNPH1, IP6K2, KCNQ1OT1, MALAT1, MAN1A1, MATR3, NEAT1, OGT,
PABPN1, PAH, PEG3, PURPL, RPL10, SERPINA3, SF1, SF3B1, SNHG4, SNTB1, SRSF6, TAF1D, TF, TGFBR2, TMEM181, TVP23C-CDRT4, UBE2G2, ZFAS1, ZIM2
